Organism: Macaca mulatta
Source: Gene Ontology annotations
Aspect: biological process
Evidence codes: IEA electronic annotation

Genes annotated directly (1):
- SNCA (synuclein alpha): involved in, IEA

GO term: negative regulation of norepinephrine uptake
Any process that stops, prevents, or reduces the frequency, rate or extent of the directed movement of norepinephrine into a cell.
Identifier: GO:0051622
Synonyms: down regulation of norepinephrine uptake; down-regulation of norepinephrine uptake; downregulation of norepinephrine uptake; negative regulation of levarterenol uptake; negative regulation of noradrenaline uptake; negative regulation of norepinephrine import
Parent terms: is a negative regulation of transport; is a regulation of norepinephrine uptake
Regulates: negatively regulates norepinephrine uptake
